oleic acid binding (GO:0070538)
Rattus norvegicus, miEAA, GO Annotations indirect mature

microRNAs (1):
rno-miR-192-5p
